Organism: Homo sapiens
Source: Enrichr library Rummagene signatures
Set type: gene sets mined from supplementary tables of open-access papers
Resource: https://rummagene.com/

Labelled down (113):
- MYO3B (myosin IIIB)
- SEMA6D (semaphorin 6D)
- CHST1 (carbohydrate sulfotransferase 1)
- TNFSF4 (TNF superfamily member 4)
- PLGRKT (plasminogen receptor with a C-terminal lysine)
- CCDC141 (coiled-coil domain containing 141)
- KRT14 (keratin 14)
- DDC (dopa decarboxylase)
- PTGER3 (prostaglandin E receptor 3)
- PBX3 (PBX homeobox 3)
- HERC3 (HECT and RLD domain containing E3 ubiquitin protein ligase 3)
- ACSL3 (acyl-CoA synthetase long chain family member 3)
- RWDD2A (RWD domain containing 2A)
- SPAG6 (sperm associated antigen 6)
- ARHGAP28 (Rho GTPase activating protein 28)
- GALNTL6 (polypeptide N-acetylgalactosaminyltransferase like 6)
- INPP4B (inositol polyphosphate-4-phosphatase type II B)
- FOXD4 (forkhead box D4)
- SPDEF (SAM pointed domain containing ETS transcription factor)
- GUCY1A1 (guanylate cyclase 1 soluble subunit alpha 1)
- PALM (paralemmin)
- APOD (apolipoprotein D)
- SGK1 (serum/glucocorticoid regulated kinase 1)
- KCNA2 (potassium voltage-gated channel subfamily A member 2)
- CAPN8 (calpain 8)
- MAF (MAF bZIP transcription factor)
- SLC30A4 (solute carrier family 30 member 4)
- DNAJC12 (DnaJ heat shock protein family (Hsp40) member C12)
- FRS3 (fibroblast growth factor receptor substrate 3)
- MAPK10 (mitogen-activated protein kinase 10)
- CHGB (chromogranin B)
- CD274 (CD274 molecule)
- MYO7A (myosin VIIA)
- BEND4 (BEN domain containing 4)
- ZNF319 (zinc finger protein 319)
- UBE2E3 (ubiquitin conjugating enzyme E2 E3)
- ZMIZ1 (zinc finger MIZ-type containing 1)
- DSEL (dermatan sulfate epimerase like)
- TNFRSF19 (TNF receptor superfamily member 19)
- PLEKHH1 (pleckstrin homology, MyTH4 and FERM domain containing H1)
- STEAP1 (STEAP family member 1)
- JAG1 (jagged canonical Notch ligand 1)
- CHRNA2 (cholinergic receptor nicotinic alpha 2 subunit)
- RLN1 (relaxin 1)
- CENPN (centromere protein N)
- IFIT2 (interferon induced protein with tetratricopeptide repeats 2)
- TMTC2 (transmembrane O-mannosyltransferase targeting cadherins 2)
- RLN2 (relaxin 2)
- NXNL2 (nucleoredoxin like 2)
- KIF13B (kinesin family member 13B)
- FOXD4L4 (forkhead box D4 like 4)
- SLC45A3 (solute carrier family 45 member 3)
- DEUP1 (deuterosome assembly protein 1)
- TRIM36 (tripartite motif containing 36)
- ELL2 (elongation factor for RNA polymerase II 2)
- GGN (gametogenetin)
- ATP8A2 (ATPase phospholipid transporting 8A2)
- FAM110B (family with sequence similarity 110 member B)
- THRB (thyroid hormone receptor beta)
- PAG1 (phosphoprotein membrane anchor with glycosphingolipid microdomains 1)
- CAP2 (cyclase associated actin cytoskeleton regulatory protein 2)
- DHRS7 (dehydrogenase/reductase 7)
- FOXD4L5 (forkhead box D4 like 5)
- STEAP2 (STEAP2 metalloreductase)
- CACNG4 (calcium voltage-gated channel auxiliary subunit gamma 4)
- MYH15 (myosin heavy chain 15)
- GNAI1 (G protein subunit alpha i1)
- HSD17B3 (hydroxysteroid 17-beta dehydrogenase 3)
- FLRT2 (fibronectin leucine rich transmembrane protein 2)
- SLC4A4 (solute carrier family 4 member 4)
- PDLIM5 (PDZ and LIM domain 5)
- FHAD1 (forkhead associated phosphopeptide binding domain 1)
- ASRGL1 (asparaginase and isoaspartyl peptidase 1)
- STEAP1B (STEAP family member 1B)
- FOXD4L3 (forkhead box D4 like 3)
- UTRN (utrophin)
- STEAP4 (STEAP4 metalloreductase)
- RDH11 (retinol dehydrogenase 11)
- PRKG1 (protein kinase cGMP-dependent 1)
- VSIG8 (V-set and immunoglobulin domain containing 8)
- FRY (FRY microtubule binding protein)
- TSC22D3 (TSC22 domain family member 3)
- EFNB2 (ephrin B2)
- CREB3L4 (cAMP responsive element binding protein 3 like 4)
- ZC3H12A (zinc finger CCCH-type containing 12A)
- TAOK3 (TAO kinase 3)
- LRMDA (leucine rich melanocyte differentiation associated)
- PYROXD2 (pyridine nucleotide-disulphide oxidoreductase domain 2)
- MT3 (metallothionein 3)
- SLC41A1 (solute carrier family 41 member 1)
- AGR2 (anterior gradient 2, protein disulphide isomerase family member)
- IL1RAPL1 (interleukin 1 receptor accessory protein like 1)
- GREB1 (growth regulating estrogen receptor binding 1)
- SLC10A7 (solute carrier family 10 member 7)
- NTNG1 (netrin G1)
- MCCC2 (methylcrotonyl-CoA carboxylase subunit 2)
- GIPR (gastric inhibitory polypeptide receptor)
- TSPAN12 (tetraspanin 12)
- SYTL4 (synaptotagmin like 4)
- SPON2 (spondin 2)
- FOXD4L1 (forkhead box D4 like 1)
- ST8SIA1 (ST8 alpha-N-acetyl-neuraminide alpha-2,8-sialyltransferase 1)
- SLC22A3 (solute carrier family 22 member 3)
- IL36RN (interleukin 36 receptor antagonist)
- FERMT2 (FERM domain containing kindlin 2)
- CAB39L (calcium binding protein 39 like)
- FOXD4L6 (forkhead box D4 like 6)
- HMGCS2 (3-hydroxy-3-methylglutaryl-CoA synthase 2)
- EPHA6 (EPH receptor A6)
- PMEPA1 (prostate transmembrane protein, androgen induced 1)
- CHPT1 (choline phosphotransferase 1)
- NAALADL2 (N-acetylated alpha-linked acidic dipeptidase like 2)
- RND3 (Rho family GTPase 3)

Gene list: PMC5109294-celldisc201641-s4.xls-Down 0 67P 0 05-ID
Study: PMC5109294
